aromatic amino acid transport
Rattus norvegicus, Gene Ontology annotations

The directed movement of aromatic amino acids, amino acids with aromatic ring, into, out of or within a cell, or between cells, by means of some agent such as a transporter or pore.

Identifier: GO:0015801
Parent terms: is a carboxylic acid transport; is a nitrogen compound transport
Child terms with annotated genes: tryptophan transport (7); tyrosine transport (4); L-histidine transmembrane transport (6); L-histidine transport (4)
Aspect: biological process
Evidence codes: IDA direct assay; IEA electronic annotation; ISO sequence orthology

Genes annotated directly (2):
- Slc6a14 (solute carrier family 6 member 14): involved in, IEA
- Slc16a10 (solute carrier family 16 member 10): involved in, IDA PMID:11278508; IEA; ISO

Further genes annotated to more specific terms (12):
Slc38a5, Slc15a4, Slc38a3, Slc7a8, Slc3a2, Slc36a4, Slc7a5, Slc7a1, Slc25a29, Slc66a1, Ace2, Slco3a1
